# PMC4985055 F2

Organism: Homo sapiens
Source: Enrichr library PFOCR Pathways 2023
Set type: genes read from a pathway figure of a published paper
Resource: https://pfocr.wikipathways.org/

Genes (9):
GREM1, RUNX2, SMAD1, SMAD4, SMAD5, SMAD6, SMAD7, SMURF1, TAB1

Study: PMC4985055
